haloperidol
Homo sapiens, DSigDB

Evidence: approved drug, ChEMBL activity

Targets (8):
- CYP2D6 (cytochrome P450 family 2 subfamily D member 6 (gene/pseudogene)): AC50 6309.57 nM; Potency 15848.9 nM; Potency 5011.9 nM; Potency 6309.6 nM
- CYP3A4 (cytochrome P450 family 3 subfamily A member 4): Potency 3162.3 nM
- DRD1 (dopamine receptor D1): Potency 22387.2 nM; Potency 446.7 nM
- DRD2 (dopamine receptor D2)
- GMNN (geminin DNA replication inhibitor): Potency 20596.2 nM
- KCNH2 (potassium voltage-gated channel subfamily H member 2): Potency 251.2 nM
- MTOR (mechanistic target of rapamycin kinase): Potency 23280.9 nM
- SIGMAR1 (sigma receptor chaperone 1)
